GO term: U4 snRNA 3'-end processing
Species: Homo sapiens
Database: Gene Ontology annotations
Description: Any process involved in forming the mature 3' end of a U4 snRNA molecule.
Identifier: GO:0034475
Synonyms: U4 snRNA 3' end processing
Parent terms: is a snRNA 3'-end processing
Aspect: biological process
Evidence codes: IBA biological aspect of ancestor

Genes annotated directly: involved in, IBA (8):
- EXOSC2 (exosome component 2)
- EXOSC3 (exosome component 3)
- EXOSC4 (exosome component 4)
- EXOSC5 (exosome component 5)
- EXOSC6 (exosome component 6)
- EXOSC7 (exosome component 7)
- EXOSC8 (exosome component 8)
- EXOSC9 (exosome component 9)
